IL17C
Homo sapiens, Harmonizome dataset Pathway Commons Protein-Protein Interactions

interleukin 17C. The protein encoded by this gene is a T cell-derived cytokine that shares the sequence similarity with IL17. This cytokine was reported to stimulate the release of tumor necrosis factor alpha and interleukin 1 beta from a monocytic cell line. The expression of this cytokine was found to be restricted to activated T cells. [provided by RefSeq, Jul 2008] (NCBI Entrez Gene Database, 27189)

Link: http://www.ncbi.nlm.nih.gov/gene/27189
Set type: interacting protein
Association: protein-protein associations from low-throughput or high-throughput protein-protein interaction data
Measurement: association by data aggregation

Genes (2):
MAX, MYC
